Organism: Rattus norvegicus
Source: Alliance of Genome Resources disease annotations
Evidence codes: IEA electronic annotation

Associated genes (4):
- Cdkn1a (cyclin-dependent kinase inhibitor 1A): marker via orthology, IEA based on CDKN1A (Hsa)
- Hpgd (15-hydroxyprostaglandin dehydrogenase): marker via orthology, IEA based on HPGD (Hsa)
- Men1 (menin 1): implicated via orthology, IEA based on Men1 (Mmu)
- Ptgs2 (prostaglandin-endoperoxide synthase 2): marker via orthology, IEA based on PTGS2 (Hsa)

Further genes annotated to more specific terms (1):
Gpr101

Disease: growth hormone secreting pituitary adenoma
A pituitary tumor that secretes GROWTH HORMONE. In humans, excess HUMAN GROWTH HORMONE leads to ACROMEGALY.
Identifier: DOID:6255
Synonyms: acromegaly due to pituitary adenoma; ACROMEGALY DUE TO PITUITARY ADENOMA 1; familial somatotrophinoma; FIS; GH Secreting Pituitary Adenoma; GH-Secreting Pituitary Adenomas
Parent terms: is a functioning pituitary adenoma
Child terms with annotated genes: growth hormone secreting pituitary adenoma 2 (1)
